11559565-Table3
Homo sapiens, Harmonizome dataset GeneSigDB Published Gene Signatures

Study: PMID:11559565
Link: http://genesigdb.org/genesigdb/signaturedetail.jsp?signatureId=11559565-Table3
Set type: PubMedID
Association: gene-PubMedID associations by PubMedID of publication reporting gene signature
Measurement: association by data aggregation

Genes (52):
ZBTB16, PRKD1, KLRC1, EMP2, KLRC3, CSPG4, NTRK3, LPL, FOS, SGK1, SNCA, TIMP4, ACAN, ZFP36, IL1B, CCL3, OXTR, GPR17, COL9A1, NCAM1, CHAD, DUSP1, SERPINE2, OPCML, RUNX1T1,
DTNA, APOD, TM4SF1, SPOCK1, S100A1, TNK2, ECM1, PDE4B, TYRO3, CCL4, TSPAN7, COL9A3, ABLIM1, RAB31, TLE2, HTRA1, THBS4, EGR3, PIK3R1, SERPING1, TMOD1, VCAN, SMAD3, PRKACB, SEMA5A,
CD59, GRIA2
